Relations of Homo sapiens SCFD1 in curated interaction databases, through Pathway Commons

SCFD1 interacts with ACTR1A (BioGRID) [PMID 34079125]; ALK (IntAct/BioGRID) [PMID 35384245]; APEX1 (BioGRID) [PMID 28986522]; APPBP2 (BioGRID) [PMID 19176879]; ARL6IP1 (BioGRID) [PMID 35271311]; ATP2A1 (BioGRID) [PMID 34079125]; ATP6AP2 (IntAct/BioGRID) [PMID 26496610]; ATP6V0A1 (BioGRID) [PMID 22939629]; B3GAT1 (BioGRID) [PMID 34079125]; BAP1 (BioGRID) [PMID 35446349]; BET1 (IntAct/BioGRID) [PMID 29568061, 33961781]; BET1L (BioGRID) [PMID 35271311]; BNIP1 (BioGRID) [PMID 33961781, 35271311]; C19orf25 (BioGRID) [PMID 33961781]; CANX (IntAct/BioGRID) [PMID 29568061, 35271311]; CAV1 (BioGRID) [PMID 34079125]; CCDC107 (BioGRID) [PMID 33961781]; CCDC6 (BioGRID) [PMID 35384245]; CDC42 (BioGRID) [PMID 31871319]; CFTR (IntAct) [PMID 26618866, 36012204]; CKAP4 (BioGRID) [PMID 34079125]; CLUAP1 (BioGRID) [PMID 29615496]; COG3 (IntAct) [PMID 19536132]; COG4 (IntAct) [PMID 19536132]; COG7 (IntAct) [PMID 19536132].
SCFD1 interacts with COPA (BioGRID) [PMID 35271311]; COPB2 (BioGRID) [PMID 35271311]; COPE (BioGRID) [PMID 35271311]; CUL4A (BioGRID) [PMID 32235678]; CUL4B (BioGRID) [PMID 28225217]; CUL5 (IntAct/BioGRID) [PMID 21145461]; CXADR (BioGRID) [PMID 34079125]; DERL1 (BioGRID) [PMID 34079125]; DKKL1 (BioGRID) [PMID 19176879]; DLST (IntAct/BioGRID) [PMID 16169070]; DNAJA3 (BioGRID) [PMID 22939629]; DNAJC1 (BioGRID) [PMID 33957083]; DNAJC25 (BioGRID) [PMID 33957083]; EBAG9 (BioGRID) [PMID 34079125]; EGFR (BioGRID) [PMID 24797263]; EGLN3 (BioGRID) [PMID 26972000]; ELOVL5 (BioGRID) [PMID 34079125]; EMC1 (BioGRID) [PMID 27342126]; EMC4 (BioGRID) [PMID 27342126]; EMD (BioGRID) [PMID 34079125]; EPHA8 (IntAct/BioGRID) [PMID 35384245]; ERBB3 (IntAct/BioGRID) [PMID 35384245]; ERGIC2 (BioGRID) [PMID 34079125]; ESR2 (BioGRID) [PMID 29509190]; EVC2 (IntAct/BioGRID) [PMID 26638075].
SCFD1 interacts with FBF1 (IntAct/BioGRID) [PMID 26638075]; FGFR1 (IntAct/BioGRID) [PMID 35384245]; FGFR4 (IntAct/BioGRID) [PMID 35384245]; FHIP2A (IntAct/BioGRID) [PMID 34882091]; FKBP8 (BioGRID) [PMID 32877691]; FLT4 (IntAct/BioGRID) [PMID 35384245]; FSCN1 (BioGRID) [PMID 31298480]; GBF1 (BioGRID) [PMID 31519766]; GET3 (BioGRID) [PMID 35271311]; GJA1 (BioGRID) [PMID 34079125]; GJD3 (BioGRID) [PMID 34079125]; GOLGA2 (BioGRID) [PMID 34079125, 35271311]; GOLT1B (BioGRID) [PMID 35271311]; GORASP2 (BioGRID) [PMID 35271311]; GOSR1 (IntAct/BioGRID) [PMID 20562859, 35271311]; GOSR2 (BioGRID) [PMID 35271311]; GPR107 (BioGRID) [PMID 35271311]; GPRC5B (BioGRID) [PMID 33961781]; HEXIM1 (BioGRID) [PMID 29845934]; HNF4A (BIND) [PMID 14988562]; HOOK3 (BioGRID) [PMID 22939629]; HSD17B11 (BioGRID) [PMID 34079125]; HSD3B7 (BioGRID) [PMID 34079125]; HSPA1A (BioGRID) [PMID 32687490]; HSPA1B (BioGRID) [PMID 32687490].
SCFD1 interacts with HSPA6 (BioGRID) [PMID 22939629]; HSPA7 (BioGRID) [PMID 32687490]; HTT (IntAct) [PMID 32814053]; IGF1R (IntAct/BioGRID) [PMID 35384245]; ILF2 (BioGRID) [PMID 22939629]; INSR (IntAct/BioGRID) [PMID 35384245]; JUN (IntAct) [PMID 25609649]; KAT5 (BioGRID) [PMID 19176879]; KCNJ2 (IntAct) [PMID 32541000]; LAMP1 (IntAct/BioGRID) [PMID 29568061, 34079125]; LAMP2 (BioGRID) [PMID 34079125]; LAMP3 (BioGRID) [PMID 34079125]; LGALS9 (BioGRID) [PMID 31995728]; LMBR1L (BioGRID) [PMID 31073040]; LMNA (IntAct/BioGRID) [PMID 29568061]; LMNB1 (BioGRID) [PMID 34079125]; LNPK (BioGRID) [PMID 34079125]; LRRC59 (BioGRID) [PMID 34079125]; LRRK2 (IntAct/BioGRID) [PMID 17400507]; MCCC1 (BioGRID) [PMID 35831314]; MCM2 (BioGRID) [PMID 25963833]; MIA3 (BioGRID) [PMID 24842878]; MIF (BioGRID) [PMID 35271311]; MOV10 (BioGRID) [PMID 22658674]; MPV17 (BioGRID) [PMID 22939629].
SCFD1 interacts with MRPL13 (BioGRID) [PMID 22939629]; MRPL15 (BioGRID) [PMID 22939629]; MRPL32 (BioGRID) [PMID 22939629]; MRPL40 (BioGRID) [PMID 22939629]; MRPL49 (BioGRID) [PMID 22939629]; MRPL9 (BioGRID) [PMID 26344197]; MTHFD2 (BioGRID) [PMID 35831314]; MUSK (IntAct/BioGRID) [PMID 35384245]; MYC (BioGRID) [PMID 29467282]; NAPA (IntAct/BioGRID) [PMID 30833792, 33961781, 35271311]; NAPG (BioGRID) [PMID 33961781]; NBAS (BioGRID) [PMID 35271311]; NR2C2 (BioGRID) [PMID 30463901]; NSF (IntAct/BioGRID) [PMID 20562859, 26344197, 35271311]; NTRK1 (IntAct/BioGRID) [PMID 25921289, 35384245]; NTRK3 (IntAct/BioGRID) [PMID 35384245]; NUP155 (BioGRID) [PMID 34079125]; NXF1 (BioGRID) [PMID 22658674]; OCRL (IntAct) [PMID 25107275]; OGDH (BioGRID) [PMID 22939629]; OTULINL (BioGRID) [PMID 31056421]; P2RY6 (IntAct/BioGRID) [PMID 30833792]; PANX1 (BioGRID) [PMID 34079125]; PCM1 (BioGRID) [PMID 35384245]; PDGFRA (IntAct/BioGRID) [PMID 26496610, 35384245].
SCFD1 interacts with PDGFRB (IntAct/BioGRID) [PMID 35384245]; PEX14 (BioGRID) [PMID 34079125]; PGRMC1 (BioGRID) [PMID 35271311]; PLEKHA4 (BioGRID) [PMID 31091453]; PLGRKT (IntAct) [PMID 29568061]; PPBP (IntAct) [PMID 16169070]; PTPN1 (BioGRID) [PMID 32877691]; PTRH2 (BioGRID) [PMID 29568061]; PXMP2 (BioGRID) [PMID 34079125]; RAB11A (BioGRID) [PMID 34079125]; RAB1A (BioGRID) [PMID 35271311]; RAB1B (BioGRID) [PMID 35271311]; RAB35 (BioGRID) [PMID 34079125]; RAB3B (BioGRID) [PMID 34079125]; RAB5A (BioGRID) [PMID 34079125]; RAB5C (IntAct/BioGRID) [PMID 26496610]; RAB7A (BioGRID) [PMID 34432599]; RAB9A (BioGRID) [PMID 34079125]; RAC1 (BioGRID) [PMID 31871319]; RAC2 (BioGRID) [PMID 31871319]; RAC3 (BioGRID) [PMID 31871319]; RB1CC1 (BioGRID) [PMID 34226595]; RECQL4 (BioGRID) [PMID 29229926]; REEP5 (BioGRID) [PMID 34079125]; RER1 (BioGRID) [PMID 35271311].
SCFD1 interacts with RET (IntAct/BioGRID) [PMID 35384245]; RHOA (BioGRID) [PMID 31871319]; RHOB (BioGRID) [PMID 34079125]; RHOC (BioGRID) [PMID 31871319]; RHOD (BioGRID) [PMID 31871319]; RHOF (BioGRID) [PMID 31871319]; RHOG (BioGRID) [PMID 31871319]; RHOT2 (BioGRID) [PMID 32877691]; RINT1 (BioGRID) [PMID 33961781, 35271311]; RIPK4 (IntAct/BioGRID) [PMID 26972000]; RMDN3 (BioGRID) [PMID 32877691]; RND2 (BioGRID) [PMID 31871319]; RNF25 (BioGRID) [PMID 35271311]; ROR2 (IntAct/BioGRID) [PMID 35384245]; ROS1 (IntAct/BioGRID) [PMID 35384245]; RPN2 (BioGRID) [PMID 34079125, 35271311]; SACM1L (BioGRID) [PMID 35271311]; SAR1A (BioGRID) [PMID 35844135]; SCFD2 (BioGRID) [PMID 33961781, 35271311]; SEC22B (IntAct/BioGRID) [PMID 28514442, 33961781, 35271311]; SEC61B (BioGRID) [PMID 32788342, 34079125, 35271311]; SEC62 (BioGRID) [PMID 32788342, 34079125]; SEC63 (BioGRID) [PMID 33957083]; SGTA (BioGRID) [PMID 35543156]; SLC16A11 (IntAct) [PMID 28666119].
SCFD1 interacts with SLC25A3 (BioGRID) [PMID 22939629]; SLC25A46 (BioGRID) [PMID 22939629, 32877691]; SNAP23 (BioGRID) [PMID 22939629]; SNAP29 (BioGRID) [PMID 33961781, 35271311]; SOX2 (IntAct/BioGRID) [PMID 23667531]; SSR1 (BioGRID) [PMID 34079125]; ST7 (BioGRID) [PMID 29395067]; STAU1 (BioGRID) [PMID 23125841, 30948266]; STIM1 (BioGRID) [PMID 34079125]; STIP1 (BioGRID) [PMID 33239621]; STX10 (BioGRID) [PMID 35271311]; STX16 (BioGRID) [PMID 35271311]; STX18 (IntAct/BioGRID) [PMID 15029241, 19369418, 26186194, 28514442, 33961781, 35271311]; STX3 (BioGRID) [PMID 35271311]; STX4 (BioGRID) [PMID 34079125]; STX5 (IntAct/BioGRID) [PMID 26186194, 28514442, 33961781, 35271311]; STX6 (BioGRID) [PMID 26186194, 33961781, 34079125, 35271311]; STX7 (BioGRID) [PMID 33961781, 34079125]; STX8 (BioGRID) [PMID 33961781, 35271311]; SYNE3 (BioGRID) [PMID 34079125]; SYVN1 (BioGRID) [PMID 31056421]; TFRC (BioGRID) [PMID 34709727]; TGOLN2 (IntAct/BioGRID) [PMID 29568061]; TIPARP (BioGRID) [PMID 35439318]; TMED10 (BioGRID) [PMID 35271311].
SCFD1 interacts with TMED2 (BioGRID) [PMID 35271311]; TMEM17 (IntAct/BioGRID) [PMID 26638075]; TMEM216 (IntAct/BioGRID) [PMID 26638075]; TMPO (BioGRID) [PMID 34079125]; TMT1A (BioGRID) [PMID 34079125]; TNIP1 (BioGRID) [PMID 36898370]; TRIM28 (BioGRID) [PMID 29955894]; TRIM67 (BioGRID) [PMID 36215168]; UNC93B1 (IntAct/BioGRID) [PMID 30833792]; USE1 (IntAct/BioGRID) [PMID 19369418, 26186194, 28514442, 33961781, 35271311]; USO1 (BioGRID) [PMID 10903204, 11927603]; USP22 (IntAct/BioGRID) [PMID 16169070]; VAMP2 (BioGRID) [PMID 22939629]; VAMP4 (IntAct/BioGRID) [PMID 28514442, 33961781]; VAMP5 (IntAct/BioGRID) [PMID 30833792, 33961781]; VAPA (BioGRID) [PMID 35271311]; VAPB (BioGRID) [PMID 35271311]; VCL (BIND) [PMID 15163412]; VCP (BioGRID) [PMID 23383273]; VIRMA (BioGRID) [PMID 29507755]; VPS45 (BioGRID) [PMID 26344197]; VTI1A (BioGRID) [PMID 35271311]; VTI1B (BioGRID) [PMID 35271311]; XRN2 (BIND) [PMID 15231747]; YIPF5 (BioGRID) [PMID 35271311].
SCFD1 interacts with YKT6 (BioGRID) [PMID 35271311]; ZFPL1 (BioGRID) [PMID 34079125]; ZRANB1 (BioGRID) [PMID 35944360]; ZW10 (BioGRID) [PMID 35271311].